Organism: Caenorhabditis elegans
Source: WormEnrichr library Coexpression Predicted GO Biological Process 2018
Set type: genes predicted for the term from their co-expression with genes already linked to it

Genes (38):
flh-1, pcn-1, aph-1, ced-4, rfc-3, plk-1, lin-54, hst-6, pir-1, mys-1, cdk-4, ceh-38, dpff-1, mis-12, ddx-17, gfl-1, bath-42, cec-3, ctf-8, pen-2, hyls-1, cdl-1, smn-1, tbg-1, nfyc-1,
R05D3.8, C33A11.2, pap-1, sex-1, cdc-14, sws-1, hel-1, ssup-72, gna-2, zhit-1, lsy-2, tsp-12, mcm-7

Gene set: positive regulation of protein localization to nucleus (GO:1900182)
